Organism: Rattus norvegicus
Source: miEAA, miRWalk GO mature

microRNAs (4):
rno-miR-132-3p, rno-miR-21-5p, rno-miR-494-3p, rno-miR-499-5p

microRNA set: GO0004722 protein serine threonine phosphatase activity
